Gene list: cyp1a2
Species: Homo sapiens
Database: Harmonizome dataset GeneRIF Biological Term Annotations
Description: cytochrome P450, family 1, subfamily A, polypeptide 2. This gene encodes a member of the cytochrome P450 superfamily of enzymes. The cytochrome P450 proteins are monooxygenases which catalyze many reactions involved in drug metabolism and synthesis of cholesterol, steroids and other lipids. The protein encoded by this gene localizes to the endoplasmic reticulum and its expression is induced by some polycyclic aromatic hydrocarbons (PAHs), some of which are found in cigarette smoke. The enzyme's endogenous substrate is unknown; however, it is able to metabolize some PAHs to carcinogenic intermediates. Other xenobiotic substrates for this enzyme include caffeine, aflatoxin B1, and acetaminophen. The transcript from this gene contains four Alu sequences flanked by direct repeats in the 3' untranslated region. [provided by RefSeq, Jul 2008] (NCBI Entrez Gene Database, 1544)
Set type: biological term
Association: gene-biological term associations from literature-supported statements describing functions of genes
Measurement: association by literature curation

Genes (23):
USF2, ADORA2A, CYP3A4, CYP2E1, USF1, CYP2A6, CYP2C9, CYP1A2, CYP11B2, CYP1A1, GSTM1, SULT1A1, CYP1B1, CYP2C19, EPHX1, AHRR, NAT2, NR1H3, CYP2D6, NR1I3, GSTT1, NQO1, AHR
